peptidyl-tyrosine dephosphorylation (GO:0035335)
Mus musculus, miEAA, GO Annotations indirect mature

microRNAs (73):
mmu-miR-3964, mmu-miR-1198-5p, mmu-miR-466m-3p, mmu-miR-362-3p, mmu-miR-297a-5p, mmu-miR-139-5p, mmu-miR-297b-3p, mmu-miR-532-3p, mmu-miR-467f, mmu-miR-34b-5p, mmu-miR-665-3p, mmu-miR-3473a, mmu-let-7b-5p, mmu-miR-466f-3p, mmu-miR-129-5p, mmu-miR-30e-5p, mmu-miR-223-3p, mmu-miR-125a-5p, mmu-miR-466o-3p, mmu-miR-101a-3p, mmu-miR-5101, mmu-miR-3089-5p, mmu-miR-743a-3p, mmu-miR-466p-5p, mmu-miR-466d-3p,
mmu-miR-1195, mmu-miR-224-5p, mmu-miR-466i-3p, mmu-miR-124-3p, mmu-miR-511-3p, mmu-miR-340-5p, mmu-miR-3971, mmu-miR-882, mmu-miR-185-5p, mmu-miR-3108-5p, mmu-miR-7b-5p, mmu-miR-670-5p, mmu-miR-9-5p, mmu-miR-1187, mmu-miR-10b-5p, mmu-miR-494-3p, mmu-miR-10a-5p, mmu-miR-5135, mmu-miR-181a-5p, mmu-miR-706, mmu-miR-339-5p, mmu-miR-466a-3p, mmu-miR-362-5p, mmu-miR-199a-5p, mmu-miR-17-5p,
mmu-miR-3059-5p, mmu-miR-155-5p, mmu-miR-466e-3p, mmu-miR-541-5p, mmu-miR-669m-3p, mmu-miR-425-5p, mmu-miR-466a-5p, mmu-miR-369-3p, mmu-miR-376c-3p, mmu-miR-374b-5p, mmu-miR-3082-5p, mmu-miR-804, mmu-miR-292a-5p, mmu-miR-329-3p, mmu-miR-466n-3p, mmu-miR-467g, mmu-miR-149-5p, mmu-miR-743b-3p, mmu-miR-669f-3p, mmu-miR-145a-5p, mmu-miR-1903, mmu-miR-290a-5p, mmu-miR-466e-5p
